Organism: Homo sapiens
Source: ChEA3 tissue library, upper GI
Content: genes co-expressed with the factor in samples of this tissue

Co-expressed genes (300):
MAP2K3, MARCHF3, FRG2B, CA1, HMGN1P8, GATA1, CD46P1, ABC13-47656900H15.1, TPT1P8, TICAM1, RBM38, CHST2, ANKRD9, ANK1, RELB, SIAH2, RP11-801G16.2, RPSAP45, MFSD2B, PROSER2, CYP26A1, CTD-3006G17.2, MPND, NATD1, OR7E37P,
DMTN, GID8, EIF5, RNF10, TRIM55, KCNT1, HEMGN, POLR3A, CCRL2, RAB36, SLC22A4, PI4K2A, C10orf95, PSME4, SLC4A1, DNAJC4, DCUN1D5, RPL17P25, BTF3P10, OSBP2, PIM2, TRAK2, UBAC1, NIPA2, GLP1R,
TPRG1L, NDST2, PIM1, GFRA3, NCAN, ST6GALNAC4, RSAD2, C6orf118, BCL2L1, CHCHD10, IRAK2, IRX5, PAQR3, HBM, RP11-166B2.1, TNFAIP1, MAN2A2, CPOX, NCOA4, GMPR, ST20, PTP4A2, MEX3D, BTD, ATG2B,
RPL15P3, CA2, ACTR3, NUP153, LRP10, LRRC8A, PFKP, ASH2L, UBE2H, MPP1, STYK1, MKRN1, NACAP7, ARG1, WDR26, TMEM127, ATOSB, SLC11A2, RIOK3, ATG9A, HCCS, CPEB4, ARRDC2, NLN, ABCB10,
ARFIP2, CCNO, CDC34, SLC49A4, RGCC, ZNF627, SPINT1, AAGAB, PNP, KCTD20, CTSV, GCDH, TMUB2, RPL12P11, RP2, PSMD10, G3BP2, TANK, RIPOR3, SLC25A10, USP40, USH1G, VAT1, FAM167A, MIGA2,
C3orf52, PTGR1, XPO7, ABLIM2, UBE2F, OAZ1, IDH1, ADIPOR1, BORCS5, MOB3C, TAL1, TMCC2, SLC25A21, UBR2, ACO2, DVL2, GLYATL1P2, RP11-545E8.1, DNAJC6, BRSK2, CCK, MORN2, NDEL1, KDM7A, FBXO7,
INO80, NCKAP1, F11R, PPOX, R3HDM4, CAPS2, SAMD10, ZFAND3, HIRA, TMEM200B, ARL4A, SLC25A43, CACNG6, ST20-MTHFS, GFUS, CNOT6, STK17A, COG3, TMEM185B, UCP2, SOX9, TUFT1, HHIPL1, SFT2D1, BSG,
RAB7A, TRIM47, KDM3A, RPIA, NR3C2, TOM1L2, UTP6, PEA15, DUSP6, TMEM89, AGPAT3, SLC1A1, CALML5, VARS1, PSME3, RANBP10, NUAK2, UBE2J2, SYVN1, PGAP4, BABAM1, SNRPEP2, CTDSP1, DKK1, HBD,
SAP18P2, TMBIM1, FAXDC2, LMBR1, AP5B1, TRNAU1AP, GCNA, CFAP52, ADAMTS7P1, OR13A1, CORO1C, LRRC61, TWF1, ABHD5, MYEOV, ADRB2, RP1-39G22.4, ANXA2, HCN4, TRARG1, AC079767.3, MAPK13, WASHC2C, PYCR2, RAB5C,
ISG20, TRIM16, TTC9, CCNDBP1, CHMP4B, SLC10A3, PLA2G1B, FAM171A2, BAK1, AP2B1, TALDO1, DYRK3, MICAL2, VCP, VTI1B, DEFB108B, HDGF, PDLIM1P4, WWC1, RAPGEF2, TTC7A, DRG1, TRIM58, NT5C2, FOXA1,
PAM16, STYXL1, DNAJC5, RP11-173M1.5, DAZL, ARPC5, KBTBD4, STK24, SEMA4G, ZNF746, BLCAP, TUBA4A, DCAF12, NIF3L1, GYPA, SYT7, FAM219A, ECE2, TOP1, PBX2, SEMA4B, YPEL3, NSDHL, FLOT2, CFAP90,
ADGRF2P, TFE3, SND1, ARPC5L, CTD-2535L24.2, PEX7, EGLN2, ACTN4, MPZL1, SQSTM1, HK2, MNX1, GSPT1, TMEM158, HTATIP2, ANXA8, MFSD1, MAP2K7, CFAP46, CARD10, VANGL1, FCHO2, IFIH1, TRAF3, TXNRD1

Transcription factor: KCMF1 (potassium channel modulatory factor 1)
